GO term: rRNA (cytosine-N4-)-methyltransferase activity
Species: Mus musculus
Database: Gene Ontology annotations
Description: Catalysis of the reaction: a cytidine in rRNA + S-adenosyl-L-methionine = an N(4)-methylcytidine in rRNA + H+ + S-adenosyl-L-homocysteine.
Identifier: GO:0071424
Parent terms: is a N-methyltransferase activity; is a rRNA (cytosine) methyltransferase activity
Aspect: molecular function
Evidence codes: IBA biological aspect of ancestor; IEA electronic annotation; ISO sequence orthology

Genes annotated directly (1):
- Mettl15 (methyltransferase like 15): enables, IBA; IEA; ISO
